Organism: Homo sapiens
Source: Probes & Drugs

Targets (4):
- MMP12 (matrix metallopeptidase 12): biochemical pActivity 5.87
- SLC6A2 (solute carrier family 6 member 2): biochemical pActivity 6.54
- LPXC: biochemical pActivity 8.86
- MMP13 (matrix metallopeptidase 13): biochemical pActivity 5.11

Compound: PF-04753299
